Set: morphogenesis of follicular epithelium (GO:0016333)
Species: Drosophila melanogaster
Database: FlyEnrichr library GO Biological Process 2018
Set type: genes annotated to a Gene Ontology biological process

Genes (10):
- scrib (scribble)
- Egfr (Epidermal growth factor receptor)
- dlg1 (discs large 1)
- brn (brainiac)
- Grasp65 (Grasp65)
- l(2)gl (lethal (2) giant larvae)
- Patj (patj)
- N (Notch)
- egh (egghead)
- jar (jaguar)
